Set: Perseveration
Species: Homo sapiens
Database: Enrichr library DisGeNET
Set type: genes associated with a disease
Resource: https://www.disgenet.org

Genes (14):
- VCP (valosin containing protein)
- GRN (granulin precursor)
- TREM2 (triggering receptor expressed on myeloid cells 2)
- NONO (non-POU domain containing octamer binding)
- SQSTM1 (sequestosome 1)
- CNBP (CCHC-type zinc finger nucleic acid binding protein)
- CHMP2B (charged multivesicular body protein 2B)
- TARDBP (TAR DNA binding protein)
- PSEN1 (presenilin 1)
- PRNP (prion protein (Kanno blood group))
- C9orf72 (C9orf72-SMCR8 complex subunit)
- NPC2 (NPC intracellular cholesterol transporter 2)
- MAPT (microtubule associated protein tau)
- TMEM106B (transmembrane protein 106B)
